Organism: Homo sapiens
Source: ChEA3 tissue library, upper GI
Content: genes co-expressed with the factor in samples of this tissue

Co-expressed genes (300):
SNX25P1, RP11-680G24.4, SLC25A5P2, GS1-44D20.1, MTCO1P14, CTD-2647E9.1, RP11-447H19.3, TMEM240, KLHL10, PPIHP1, RP11-719K4.3, RP11-10L12.2, NF1P12, XXBAC-BPG181M17.5, OR5C1, RP11-613E4.5, RP11-554L12.2, KRT8P11, RPL14P5, UPF3AP1, LIPN, FKBP4P1, MAGEA2, RP11-568G11.4, C4orf50,
KRTAP1-5, CALM2P2, BRD7P4, TDRD10, XXBAC-B562F10.12, QRFP, PDSS1P1, EIF2S2P3, GPR156, CXCR1, TCEAL6, MYH13, CTD-3138B18.4, CBX3P1, AC005229.7, RP11-288K12.1, RLIMP2, PPP1R26P1, PANX2, RPS10P3, TAS2R30, RP11-79P5.10, CYP2D7, HSPA8P16, EEF1A1P6,
CPNE1, RP11-494K3.2, EEF1A1P14, RP11-140L24.4, AC021016.7, RP5-837I24.5, MSTN, HMGB3P22, MAP2K4, ATP5MF-PTCD1, HPR, RP11-543E8.2, GOLGA8VP, TPM3P4, AC079922.2, DNAJC11, EEF1A1P33, RP11-162P23.2, BLM, PF4V1, RP11-15H20.2, AC007899.3, RPL3P5, SETP21, CXCL13,
MTND2P16, POU5F1P5, RPL39P18, RP11-544O24.2, RNF144A, AC012066.1, TACR2, RSPO4, RP11-366M4.11, JAK1, SENP3, GNB5, RPL14P1, MAP3K14, IRF4, RP11-621K7.1, DDX43, MMD, CLIC4P1, LARP4, AC023283.1, COPG1, ABC7-42418200C9.1, EEF1A1P12, FAM81A,
RP5-837I24.1, IHO1, RP4-758J24.4, DNAJB5, NAP1L1P1, CTA-268H5.9, RP1-34B20.4, ENTR1, GPR84, AC243756.1, AP000350.10, RP11-69L16.5, RP11-298C3.2, GORASP1, OR13I1P, CTA-85E5.6, ELL3, LOXL4, GALK2, OPRL1, RP11-16F15.2, NXF4, ZIM2, SMOC1, NFYAP1,
ASB5, SPOCK1, RP11-366I13.3, MIDN, UBE3AP2, KRT8P30, TNFSF13B, PTPRU, CHRDL2, SDAD1, TSPYL6, POLR1G, KLF10, ZGLP1, ENTPD6, SIK1, CGB7, SMOC2, BANF1P3, MOV10, ATP6V1E1, ABCC2, RPSAP5, RP11-606M12.1, RPL5P9,
RPL10P14, NEURL2, RP11-301G23.1, ENGASE, GBP5, GAPDHP74, RP11-162A12.3, HOXC13, RPL12P42, RP4-785G19.2, SUPT16H, TNFRSF1A, RPL7P37, RP3-347M6.2, CTD-2207O23.3, ZNF366, MTSS2, COMMD3-BMI1, SLC25A38, LLNLF-173C4.1, SEC24B, NAA35, PRAMEF1, SH2B2, CHD8,
SEPTIN7P6, RPL36AP29, COQ2, ISOC2, FAM86B2, MARS2, KLHL25, CACNA2D4, PPIAL4E, HAPLN3, EIF4G1, ARMC10P1, MGAT4EP, RP11-6J24.3, ZYG11B, HERC2, RPL18AP8, RTN4RL1, KAT5, CSPG5, CHTF8, IPO7, NRL, RPL3P1, DDX3Y,
RAVER1, AP1G1, STX17, ZKSCAN5, CD151, FCGR2A, ACVR1, RP11-114H23.3, RASSF3, EIF4A1, RP11-713C19.2, RPL36AP10, MYH4, PTPA, CIBAR1P2, HMGN4, RPL5P31, RP3-337H4.6, AC074019.2, RARS1P1, RP11-115N12.1, RP11-1396O13.1, RP11-359H18.2, TP53INP1, MED8,
MAP3K11, KIF25, HMCES, CREB3L2, CMA1, PABPC1P1, CPSF2, CNBD1, TPTE2P5, PTH1R, SLC52A2, CTC-308K20.4, ZNF799, SYP, NSUN2, POM121, PACS1, NELFCD, CNTNAP3P1, TDRD6, XRCC6, SPHK1, UBE2V1, RP11-640N20.6, RP11-941H19.1,
JCAD, ZNF560, HSPA8P8, CBX8, ABCF3, ACSM6, POU3F4, APAF1, RP11-408P14.1, DDB2, POLR2A, CTB-60B18.22, ERRFI1, FUCA2, STON1, SUB1P4, PWP2, DLD, AIDA, EEF1A1P7, ATP13A1, RP11-33B1.1, EIF3B, REXO4, CYTH1,
POLR2D, ATL2, WNT7B, RP11-561C5.4, APOL5, AFAP1L2, RASIP1, AC104843.3, C1QTNF1, DHX37, SMYD1, RP5-877J2.1, CD320, FOXO3B, RP4-791K14.2, NRDC, ZBTB2, COPB2, ADAR, PARP9, FLT3LG, TAF4, BCL6, CTD-2207O23.12, BCAR3

Transcription factor: ZBTB9 (zinc finger and BTB domain containing 9)
